urofacial syndrome
Danio rerio, Alliance of Genome Resources disease annotations

A syndrome that is characterized by inverted facial expressions in association with a severe and early-onset form of dysfunctional urinary voiding.

Identifier: DOID:0050816
Synonyms: hydronephrosis-inverted smile; hydronephrosis with peculiar facial expression; Inverted smile and occult neuropathic bladder; inverted smile-neurogenic bladder; Ochoa syndrome; partial facial palsy with urinary abnormalities
Parent terms: is a autosomal recessive disease; is a urinary system disease; is a syndrome; is a Facies
Evidence codes: IEA electronic annotation

Associated genes (2):
- hpse2 (heparanase 2): implicated via orthology, IEA based on HPSE2 (Hsa), Hpse2 (Mmu)
- lrig2 (leucine-rich repeats and immunoglobulin-like domains 2): implicated via orthology, IEA based on LRIG2 (Hsa)
